Disease: cataract 10 multiple types
Species: Xenopus laevis
Database: Alliance of Genome Resources disease annotations
Description: A cataract that has material basis in heterozygous mutation in the CRYBA1 gene on chromosome 17q11.
Identifier: DOID:0110258
Synonyms: CRYBA1-RELATED DISORDER; CTRCT10
Parent terms: is a autosomal dominant disease; is a cataract
Evidence codes: IEA electronic annotation

Associated genes (3):
- cryba1.2.L (crystallin beta A1 gene 2 L homeolog): implicated via orthology, IEA based on CRYBA1 (Hsa)
- cryba1.2.S (crystallin beta A1 gene 2 S homeolog): implicated via orthology, IEA based on CRYBA1 (Hsa)
- cryba1.L (crystallin beta A1 L homeolog): implicated via orthology, IEA based on CRYBA1 (Hsa)
